3'-5'-RNA exonuclease activity
Sus scrofa, Gene Ontology annotations

Catalysis of the sequential cleavage of mononucleotides from a free 3' terminus of an RNA molecule.

Identifier: GO:0000175
Synonyms: 3'-5' exoribonuclease activity; 3'-5'-exoribonuclease activity
Parent terms: is a 3'-5' exonuclease activity; is a RNA exonuclease activity, producing 5'-phosphomonoesters
Child terms with annotated genes: poly(A)-specific ribonuclease activity (12); exoribonuclease II activity (3); poly(U)-specific exoribonuclease activity, producing 3' uridine cyclic phosphate ends (1)
Aspect: molecular function
Evidence codes: IBA biological aspect of ancestor; IEA electronic annotation

Genes annotated directly (3):
- SUPV3L1 (Suv3 like RNA helicase): contributes to, IEA
- PNLDC1 (PARN like ribonuclease domain containing exonuclease 1): enables, IBA
- PARN (poly(A)-specific ribonuclease): enables, IBA

Genes annotated directly: enables, IEA; IBA (5):
- ERI3 (ERI1 exoribonuclease family member 3)
- REXO2 (RNA exonuclease 2)
- A0A287A5G4
- ERI2 (ERI1 exoribonuclease family member 2)
- ERI1 (exoribonuclease 1)

Genes annotated directly: enables, IEA (9):
DIS3L2, EXOSC10, HELZ2, ISG20, ISG20L2, MYG1, PAN2, PDE12, USB1

Genes annotated directly: enables, IBA; IEA (5):
PNPT1, EXD2, DIS3L, TOE1, DIS3

Further genes annotated to more specific terms (7):
NOCT, CNOT1, CNOT7, CNOT6, CNOT8, PAN3, CNOT6L
